Cyclin D2-CDK4 complex
Homo sapiens, Enrichr library Jensen COMPARTMENTS

Set type: proteins located in a subcellular compartment
Resource: http://compartments.jensenlab.org/

Genes (15):
CCND2, CCND3, CDK2, CDK4, CDK6, CDKN1B, CDKN1C, CDKN2A, CDKN2B, FYN, LCK, MYC, RB1, TGFB1, ZAP70
